Relations of Homo sapiens COL10A1 in curated interaction databases, through Pathway Commons

COL10A1 interacts with ABHD11 (BioGRID) [PMID 33961781]; AK4 (BioGRID) [PMID 33961781]; ANXA5 (BioGRID/HPRD) [PMID 1397263]; ARHGAP22 (BioGRID) [PMID 33961781]; BANP (IntAct/BioGRID) [PMID 25416956, 32296183]; BTRC (BioGRID) [PMID 25900982]; C1QL1 (IntAct/BioGRID) [PMID 28514442, 33961781]; C1QL4 (IntAct/BioGRID) [PMID 28514442, 33961781]; CIDEB (IntAct/BioGRID) [PMID 32296183]; COL12A1 (BioGRID) [PMID 33961781]; COL4A2 (IntAct/BioGRID) [PMID 28514442]; COLGALT2 (IntAct/BioGRID) [PMID 28514442, 33961781]; CRTAP (BioGRID) [PMID 33961781]; FAHD1 (BioGRID) [PMID 33961781]; HMOX2 (BioGRID) [PMID 33961781]; MESD (IntAct/BioGRID) [PMID 32296183]; MPP1 (IntAct/BioGRID) [PMID 28514442, 33961781]; MTX2 (BioGRID) [PMID 33961781]; NDRG1 (BioGRID) [PMID 33961781]; NRF1 (IntAct/BioGRID) [PMID 32296183]; NUMB (IntAct/BioGRID) [PMID 28514442]; ODAD4 (BioGRID) [PMID 33961781]; P3H1 (BioGRID) [PMID 33961781]; P4HB (IntAct/HPRD) [PMID 10436013]; PLOD2 (BioGRID) [PMID 33961781].
COL10A1 interacts with PRNP (BioGRID) [PMID 36543142]; SGTB (IntAct/BioGRID) [PMID 32296183]; SPRYD4 (BioGRID) [PMID 33961781]; THUMPD1 (BioGRID) [PMID 33961781]; TKFC (BioGRID) [PMID 33961781]; TOMM22 (BioGRID) [PMID 33961781]; TOMM34 (IntAct/BioGRID) [PMID 28514442, 33961781]; UBQLN1 (IntAct/BioGRID) [PMID 25416956, 32296183]; UBQLN2 (IntAct/BioGRID) [PMID 32296183]; VSNL1 (IntAct/BioGRID) [PMID 32296183]; ZNF410 (IntAct) [PMID 32296183].